Areflexia of lower limbs
Homo sapiens, Enrichr library DisGeNET

Set type: genes associated with a disease
Resource: https://www.disgenet.org

Genes (11):
GAN HSPB3 SMN1 FXN HSPB8 HSPB1 PRPS1 STIM1 ORAI1 TCAP MAG
